Organism: Homo sapiens
Source: Harmonizome dataset DrugBank Drug Targets
Set type: drug
Association: protein-drug associations by manual literature curation
Measurement: association by literature curation

Genes (7):
GABRE, TSPO, GABRG1, GABRD, GABRA1, GABRB1, ALB

Set: Ketazolam
Link: http://www.drugbank.ca/drugs/DB01587
